GO term: negative regulation of receptor recycling
Species: Sus scrofa
Database: Gene Ontology annotations
Description: Any process that stops, prevents, or reduces the rate of receptor recycling.
Identifier: GO:0001920
Synonyms: down regulation of receptor recycling; down-regulation of receptor recycling; downregulation of receptor recycling
Parent terms: is a regulation of receptor recycling; is a negative regulation of macromolecule metabolic process; is a negative regulation of signaling
Regulates: negatively regulates receptor recycling
Aspect: biological process
Evidence codes: IBA biological aspect of ancestor; IEA electronic annotation

Genes annotated directly (4):
- PCSK9 (proprotein convertase subtilisin/kexin type 9): involved in, IEA
- OPTN (optineurin): involved in, IEA
- AP1AR (adaptor related protein complex 1 associated regulatory protein): involved in, IEA
- TRAT1 (T cell receptor associated transmembrane adaptor 1): involved in, IBA
